adenylate cyclase-inhibiting dopamine receptor signaling pathway
Xenopus laevis, Gene Ontology annotations

An adenylate cyclase-inhibiting G protein-coupled receptor signaling pathway initiated by dopamine binding to its receptor, and ending with the regulation of a downstream cellular process.

Identifier: GO:0007195
Synonyms: dopamine receptor, adenylate cyclase inhibiting pathway; dopamine receptor, adenylyl cyclase inhibiting pathway; inhibition of adenylate cyclase activity by dopamine receptor signalling pathway
Parent terms: is a adenylate cyclase-inhibiting G protein-coupled receptor signaling pathway; is a G protein-coupled dopamine receptor signaling pathway
Aspect: biological process
Evidence codes: IEA electronic annotation

Genes annotated directly (3):
- drd2.L (dopamine receptor D2 L homeolog): acts upstream of or within, IEA
- drd2.S (dopamine receptor D2 S homeolog): acts upstream of or within, IEA
- drd4.S (dopamine receptor D4 S homeolog): acts upstream of or within, IEA
